morphogen activity (GO:0016015)
Homo sapiens, miEAA, GO Annotations indirect mature

microRNAs (169):
hsa-miR-6810-5p, hsa-miR-6511a-5p, hsa-miR-6882-3p, hsa-miR-4300, hsa-miR-152-3p, hsa-miR-567, hsa-miR-1-3p, hsa-miR-4695-5p, hsa-miR-5591-5p, hsa-miR-6792-3p, hsa-miR-6849-3p, hsa-miR-22-3p, hsa-miR-4526, hsa-miR-6799-5p, hsa-miR-6815-3p, hsa-miR-2110, hsa-miR-4659b-3p, hsa-miR-3943, hsa-miR-6127, hsa-miR-8485, hsa-miR-3944-5p, hsa-miR-3175, hsa-let-7a-3p, hsa-miR-4441, hsa-miR-7-5p,
hsa-miR-595, hsa-miR-4270, hsa-miR-4469, hsa-miR-378a-5p, hsa-miR-148b-3p, hsa-miR-603, hsa-miR-4438, hsa-miR-203a-3p, hsa-miR-4739, hsa-miR-6749-3p, hsa-miR-20a-5p, hsa-miR-6887-3p, hsa-let-7f-1-3p, hsa-miR-6780a-5p, hsa-miR-3192-5p, hsa-miR-4692, hsa-miR-6726-5p, hsa-miR-940, hsa-miR-4659a-3p, hsa-miR-6857-5p, hsa-miR-223-5p, hsa-miR-1343-5p, hsa-miR-367-3p, hsa-miR-27a-5p, hsa-miR-92a-3p,
hsa-miR-1200, hsa-miR-2276-5p, hsa-miR-6794-5p, hsa-miR-1827, hsa-miR-6808-5p, hsa-miR-7703, hsa-miR-519c-3p, hsa-miR-6740-5p, hsa-miR-106b-5p, hsa-miR-4660, hsa-miR-4701-3p, hsa-miR-363-3p, hsa-miR-6130, hsa-miR-1262, hsa-miR-4510, hsa-miR-5047, hsa-miR-6825-5p, hsa-miR-650, hsa-miR-4728-5p, hsa-miR-642a-5p, hsa-miR-381-3p, hsa-miR-4666a-3p, hsa-miR-519a-3p, hsa-miR-6785-5p, hsa-miR-3689a-3p,
hsa-miR-93-5p, hsa-miR-100-3p, hsa-miR-1321, hsa-miR-6893-5p, hsa-miR-17-5p, hsa-miR-6867-5p, hsa-miR-939-5p, hsa-miR-1301-3p, hsa-miR-450a-2-3p, hsa-miR-6133, hsa-miR-34a-5p, hsa-miR-92b-3p, hsa-miR-4781-3p, hsa-miR-1471, hsa-miR-4779, hsa-miR-3689c, hsa-miR-6810-3p, hsa-let-7a-5p, hsa-miR-6129, hsa-miR-149-3p, hsa-miR-148a-3p, hsa-miR-1910-3p, hsa-miR-297, hsa-miR-6801-3p, hsa-miR-7106-5p,
hsa-miR-3194-5p, hsa-miR-511-3p, hsa-miR-6720-5p, hsa-miR-1249-5p, hsa-miR-6883-5p, hsa-miR-6892-3p, hsa-miR-98-3p, hsa-miR-1913, hsa-miR-661, hsa-miR-765, hsa-miR-877-3p, hsa-miR-4514, hsa-miR-124-3p, hsa-miR-6797-5p, hsa-miR-6754-5p, hsa-miR-6500-5p, hsa-miR-1207-3p, hsa-miR-324-3p, hsa-miR-766-3p, hsa-miR-335-5p, hsa-miR-6776-5p, hsa-miR-508-5p, hsa-miR-4716-3p, hsa-miR-6875-3p, hsa-miR-6858-3p,
hsa-miR-6736-5p, hsa-miR-6891-5p, hsa-miR-20b-5p, hsa-miR-30b-3p, hsa-miR-3689b-3p, hsa-miR-147a, hsa-miR-526b-3p, hsa-miR-920, hsa-miR-3150a-3p, hsa-miR-200b-3p, hsa-miR-1292-3p, hsa-miR-4756-5p, hsa-miR-103a-2-5p, hsa-miR-2277-3p, hsa-miR-6818-5p, hsa-miR-122-5p, hsa-miR-3612, hsa-let-7e-5p, hsa-miR-519d-3p, hsa-miR-6742-3p, hsa-miR-300, hsa-let-7b-3p, hsa-miR-3660, hsa-miR-5586-5p, hsa-miR-4313,
hsa-miR-548t-5p, hsa-miR-519b-3p, hsa-miR-6763-5p, hsa-miR-106a-5p, hsa-miR-1273h-5p, hsa-miR-4633-3p, hsa-miR-25-3p, hsa-miR-7108-3p, hsa-miR-548az-5p, hsa-miR-542-3p, hsa-miR-139-5p, hsa-miR-6512-3p, hsa-miR-4325, hsa-miR-6760-5p, hsa-miR-4778-3p, hsa-miR-1236-3p, hsa-miR-4691-5p, hsa-miR-32-5p, hsa-miR-6779-5p
